Organism: Homo sapiens
Source: miEAA, GO Annotations indirect mature

microRNAs (94):
- hsa-let-7b-5p
- hsa-miR-106a-5p
- hsa-miR-106b-5p
- hsa-miR-10b-5p
- hsa-miR-1236-3p
- hsa-miR-1277-5p
- hsa-miR-128-3p
- hsa-miR-155-5p
- hsa-miR-16-5p
- hsa-miR-17-5p
- hsa-miR-181a-5p
- hsa-miR-181b-5p
- hsa-miR-181c-5p
- hsa-miR-181d-5p
- hsa-miR-186-5p
- hsa-miR-187-5p
- hsa-miR-192-5p
- hsa-miR-193b-3p
- hsa-miR-203b-3p
- hsa-miR-205-3p
- hsa-miR-20a-5p
- hsa-miR-20b-5p
- hsa-miR-215-5p
- hsa-miR-216a-3p
- hsa-miR-218-5p
- hsa-miR-2276-5p
- hsa-miR-24-1-5p
- hsa-miR-24-2-5p
- hsa-miR-27a-3p
- hsa-miR-27b-3p
- hsa-miR-29b-1-5p
- hsa-miR-30c-5p
- hsa-miR-3133
- hsa-miR-3190-5p
- hsa-miR-3191-5p
- hsa-miR-33a-5p
- hsa-miR-33b-5p
- hsa-miR-3611
- hsa-miR-3675-3p
- hsa-miR-3681-3p
- hsa-miR-380-5p
- hsa-miR-3926
- hsa-miR-412-3p
- hsa-miR-4262
- hsa-miR-4501
- hsa-miR-4506
- hsa-miR-4524b-3p
- hsa-miR-4684-5p
- hsa-miR-4753-3p
- hsa-miR-4774-3p
- hsa-miR-4786-3p
- hsa-miR-496
- hsa-miR-497-3p
- hsa-miR-511-5p
- hsa-miR-513a-5p
- hsa-miR-519a-3p
- hsa-miR-519b-3p
- hsa-miR-519c-3p
- hsa-miR-519d-3p
- hsa-miR-526b-3p
- hsa-miR-548aa
- hsa-miR-548ac
- hsa-miR-548ap-3p
- hsa-miR-548bb-3p
- hsa-miR-548d-3p
- hsa-miR-548h-3p
- hsa-miR-548s
- hsa-miR-548t-3p
- hsa-miR-548z
- hsa-miR-5571-5p
- hsa-miR-563
- hsa-miR-5692a
- hsa-miR-606
- hsa-miR-615-3p
- hsa-miR-6515-3p
- hsa-miR-6728-3p
- hsa-miR-6744-5p
- hsa-miR-6754-3p
- hsa-miR-6759-3p
- hsa-miR-6764-3p
- hsa-miR-6776-3p
- hsa-miR-6795-3p
- hsa-miR-6809-3p
- hsa-miR-6824-3p
- hsa-miR-6826-3p
- hsa-miR-6830-3p
- hsa-miR-6837-3p
- hsa-miR-6849-3p
- hsa-miR-6887-3p
- hsa-miR-7158-3p
- hsa-miR-7705
- hsa-miR-888-5p
- hsa-miR-93-5p
- hsa-miR-95-5p

microRNA set: negative regulation of neurotransmitter secretion (GO:0046929)
